Organism: Homo sapiens
Source: Harmonizome dataset GO Biological Process Annotations 2015
Set type: biological process

Genes (359):
A2M, ABI3BP, ACTN1, ADAM10, ADAM15, ADAM17, ADAM8, ADAM9, ADAMTS14, ADAMTS2, ADAMTS20, ADAMTS3, ADAMTS4, ADAMTS5, ADAMTSL4, AGRN, AGT, ANXA2, APBB1, APBB2, APLP1, APLP2, APP, ATP7A, ATXN1L,
B4GALT1, B4GALT7, BCAN, BCL3, BGN, BMP1, BMP10, BMP2, BMP4, BMP7, BSG, C6orf15, CAPG, CAPN1, CAPNS1, CASK, CASP3, CCDC80, CCN1, CD151, CD44, CD47, CDH1, CMA1, COL10A1,
COL11A1, COL11A2, COL12A1, COL13A1, COL14A1, COL15A1, COL16A1, COL17A1, COL18A1, COL19A1, COL1A1, COL1A2, COL20A1, COL21A1, COL22A1, COL23A1, COL24A1, COL25A1, COL26A1, COL27A1, COL28A1, COL2A1, COL3A1, COL4A1, COL4A2,
COL4A3, COL4A4, COL4A5, COL4A6, COL5A1, COL5A2, COL5A3, COL6A1, COL6A2, COL6A3, COL6A5, COL6A6, COL7A1, COL8A1, COL8A2, COL9A1, COL9A2, COL9A3, COLGALT1, COLGALT2, COMP, CRISPLD2, CRTAP, CSGALNACT1, CST3,
CTRB2, CTSB, CTSD, CTSG, CTSK, CTSL, CTSS, CTSV, CYP1B1, DAG1, DCN, DDR1, DDR2, DMD, DMP1, DPT, DSPP, DST, ECM2, EFEMP1, EFEMP2, EGFL6, EGFLAM, ELANE, ELF3,
ELN, EMILIN1, ERCC2, ERO1A, ERO1B, EXOC8, F11R, FBLN1, FBLN2, FBLN5, FBN1, FBN2, FGA, FGB, FGF2, FGG, FKBP1A, FLOT1, FMOD, FN1, FOXC1, FOXC2, FOXF1, FOXF2, FURIN,
GAS6, GDF5, GFAP, GFOD2, GPM6B, GREM1, GSN, HAPLN1, HAPLN2, HAS1, HAS2, HAS3, HPN, HSD17B12, HSPG2, IBSP, ICAM1, ICAM2, ICAM3, ICAM4, IHH, ILK, ITGA1, ITGA10, ITGA11,
ITGA2, ITGA2B, ITGA3, ITGA4, ITGA5, ITGA6, ITGA7, ITGA8, ITGA9, ITGAD, ITGAE, ITGAL, ITGAM, ITGAV, ITGAX, ITGB1, ITGB2, ITGB3, ITGB4, ITGB5, ITGB6, ITGB7, ITGB8, JAM2, JAM3,
KAZALD1, KDR, KIF9, KLK2, KLK4, KLK7, KLKB1, LAMA1, LAMA2, LAMA3, LAMA4, LAMA5, LAMB1, LAMB2, LAMB3, LAMC1, LAMC2, LAMC3, LCP1, LGALS3, LMX1B, LOX, LOXL1, LOXL2, LRP4,
LTBP1, LTBP3, LTBP4, LUM, MADCAM1, MATN1, MATN3, MATN4, MFAP1, MFAP2, MFAP3, MFAP4, MFAP5, MIA3, MKX, MMP1, MMP10, MMP11, MMP12, MMP13, MMP14, MMP15, MMP16, MMP19, MMP2,
MMP20, MMP3, MMP7, MMP8, MMP9, MPV17, MPZL3, MUSK, MYF5, MYH11, MYO1E, NCAM1, NCAN, NCSTN, NDNF, NF1, NFKB2, NID1, NID2, NOX1, NOXO1, NPHS1, NPNT, NR2E1, NRXN1,
NTN4, OLFML2A, P3H1, P3H2, P3H3, P4HA1, P4HB, PDGFA, PDGFB, PDGFRA, PECAM1, PLEC, PLG, PLOD1, PLOD2, PLOD3, POMT1, POSTN, PPIB, PRDX4, PRKCA, PRSS1, PRSS2, PSEN1, PTK2,
PTPRS, PXDN, RAMP2, RECK, RIC8A, SCX, SDC1, SDC2, SDC3, SDC4, SERAC1, SERPINB5, SERPINE1, SERPINF2, SERPINH1, SFRP2, SH3PXD2B, SMARCA4, SMOC1, SMOC2, SNCA, SOX9, SPARC, SPINK5, SPINT1,
SPOCK2, SPP1, SULF1, SULF2, TFAP2A, TGFB1, TGFB2, TGFB3, TGFBI, TGFBR1, THBS1, THSD4, TIMP1, TIMP2, TLL1, TLL2, TMPRSS6, TNC, TNF, TNFRSF11B, TNR, TNXB, TPSAB1, TRAPPC4, TTR,
VCAM1, VCAN, VIT, VTN, VWA1, VWF, WASHC1, WNT3A, WT1

Set: extracellular matrix organization
A process that is carried out at the cellular level which results in the assembly, arrangement of constituent parts, or disassembly of an extracellular matrix. (Gene Ontology, GO_0030198)
Link: http://amigo.geneontology.org/amigo/term/GO:0030198
